RP1-related dominant retinopathy
Homo sapiens, GenCC gene-disease validity submissions

Identifier: MONDO:0800400

Genes (1):
- RP1 (RP1 axonemal microtubule associated): strong (autosomal dominant, Ambry Genetics); definitive (semidominant, ClinGen) PMID:10391211 PMID:10391212; strong (semidominant, PanelApp Australia) PMID:10391211 PMID:10465120
